Organism: Homo sapiens
Source: GenCC gene-disease validity submissions

Genes (8):
- AGAP1 (ArfGAP with GTPase domain, ankyrin repeat and PH domain 1): moderate (autosomal dominant, PanelApp Australia) PMID:25666757 PMID:30472483
- FBXO31 (F-box protein 31): limited (autosomal dominant, Ambry Genetics); strong (autosomal dominant, PanelApp Australia) PMID:32989326 PMID:33675180
- KDM7A (lysine demethylase 7A): limited (autosomal dominant, PanelApp Australia) PMID:25666757
- MAOB (monoamine oxidase B): limited (autosomal dominant, PanelApp Australia) PMID:31700678
- RFX2 (regulatory factor X2): limited (autosomal dominant, Ambry Genetics)
- RHOB (ras homolog family member B): moderate (autosomal dominant, PanelApp Australia) PMID:32989326
- TENM1 (teneurin transmembrane protein 1): limited (x-linked, Ambry Genetics)
- TEP1 (telomerase associated protein 1): moderate (autosomal dominant, PanelApp Australia) PMID:34543729

Disease: cerebral palsy
Identifier: MONDO:0006497
